WP216 Striated Muscle Contraction
Mus musculus, miEAA, miRWalk Pathways mature

microRNAs (11):
- mmu-miR-136-5p
- mmu-miR-340-5p
- mmu-miR-124-3p
- mmu-miR-181a-5p
- mmu-miR-1a-3p
- mmu-let-7b-5p
- mmu-miR-223-3p
- mmu-miR-26a-5p
- mmu-miR-9-5p
- mmu-miR-190a-5p
- mmu-miR-17-5p
